Organism: Homo sapiens
Source: DisGeNET, all sources
Class: Anatomical Abnormality

Score 0.3 or more (10):
DYNC1I2, FDFT1, GOT2, PPP2CA, RALA, APC2, WDR37, ZNF292, MAPK8IP3, SCAMP5

Score 0.1 to 0.3 (3):
- ACOX1 (acyl-CoA oxidase 1)
- CPT2 (carnitine palmitoyltransferase 2)
- GNPTAB (N-acetylglucosamine-1-phosphate transferase subunits alpha and beta)

Disease: Abnormality of nervous system morphology
UMLS: C4022810
